choline biosynthesis III
Mus musculus, MouseCyc, ConsensusPathDB

Genes (10):
- Cept1 (choline/ethanolaminephosphotransferase 1)
- Chpt1 (choline phosphotransferase 1)
- ENSMUSG00000116258
- Pcyt1a (phosphate cytidylyltransferase 1, choline, alpha isoform)
- Pcyt1b (phosphate cytidylyltransferase 1, choline, beta isoform)
- Pld1 (phospholipase D1)
- Pld2 (phospholipase D2)
- Pld3 (phospholipase D family member 3)
- Pld4 (phospholipase D family member 4)
- Pld6 (phospholipase D family member 6)
